Organism: Homo sapiens
Source: Enrichr library Rummagene signatures
Set type: gene sets mined from supplementary tables of open-access papers
Resource: https://rummagene.com/

Labelled down (32):
ANK2, ATP6V0D1, ATP6V1B2, ATP6V1C1, B3GALNT1, CAMK2G, CAP2, COX7A2L, DLD, EIF4E, GRIA3, KIFAP3, MAPK1, MDH2, MYH10, NDUFA6, NDUFA9, NDUFV2, NNT, OSBP, PIN1, PIP5K1B, PPP2R5C, PRKACB, PSMD1,
PSMD2, PSMD4, SLC18A2, SLC25A4, UQCRC2, VDAC3, YWHAH

Gene set: PMC7674452-41598 2020 76891 MOESM1 ESM.xlsx-Enrichment Down-Reg genes-Unnamed 18
Study: PMC7674452
